Organism: Homo sapiens
Source: DSigDB
Evidence: ChEMBL activity

Targets (2):
- KDM4A (lysine demethylase 4A): Potency 28183.8 nM
- KDM4E (lysine demethylase 4E): Potency 17782.8 nM; Potency 10000.0 nM

Compound: xanthurenic acid
